Organism: Dictyostelium discoideum
Source: Gene Ontology annotations
Aspect: molecular function
Evidence codes: IBA biological aspect of ancestor

Genes annotated directly (1):
- DDB_G0289243 (hypothetical protein): enables, IBA

GO term: ATPase inhibitor activity
Binds to and stops, prevents or reduces an ATP hydrolysis activity.
Identifier: GO:0042030
Synonyms: adenosinetriphosphatase inhibitor
Parent terms: is a molecular function inhibitor activity
